Organism: Homo sapiens
Source: DisGeNET, all sources
Class: Disease or Syndrome

Score 0.3 or more (1):
- PTGER3 (prostaglandin E receptor 3)

Score below 0.1, mostly text-mined (18):
COL17A1 HLA-DQB1 TGFB1 IL4 IL5 C5AR1 SERPINH1 HLA-DRB1 IFNG IL1A IL1B IL1RN CXCL8 CXCR1 LAD1 CD274 RBM45 HT

Disease: Pemphigoid, Benign Mucous Membrane
UMLS: C0030804
